microRNA set: membrane raft organization (GO:0031579)
Species: Mus musculus
Database: miEAA, GO Annotations indirect mature

microRNAs (4):
- mmu-miR-124-3p
- mmu-miR-136-5p
- mmu-miR-7b-5p
- mmu-miR-9-5p
